Organism: Mus musculus
Source: CellMarker 2.0
Tissue: Fetal kidney
Condition: normal

Marker genes (8):
- Cldn7 (claudin 7): experiment (PMID 30789893)
- Ret (ret proto-oncogene): experiment (PMID 30789893)
- Aqp2 (aquaporin 2): experiment (PMID 30789893)
- Calb1 (calbindin 1): experiment (PMID 30789893)
- Mmp7 (matrix metallopeptidase 7): experiment (PMID 30789893)
- Gata2 (GATA binding protein 2): experiment (PMID 30789893)
- Krt18 (keratin 18): experiment (PMID 30789893)
- Krt8 (keratin 8): experiment (PMID 30789893)

Cell type: Collecting duct & Ureteric Bud cell, Fetal kidney
Papers: Single-cell transcriptomics reveals gene expression dynamics of human fetal kidney development. PLoS biology 2019 (PMID 30789893)
